Organism: Rattus norvegicus
Source: miEAA, GO Annotations indirect mature

microRNAs (1):
- rno-miR-130b-3p

microRNA set: K63-linked deubiquitinase activity (GO:0061578)
